regulation of pigmentation
Danio rerio, Gene Ontology annotations

Any process that modulates the frequency, rate or extent of the deposition or modulates the distribution of coloring matter in an organism.

Identifier: GO:0120305
Parent terms: is a regulation of biological process
Regulates: regulates pigmentation
Child terms with annotated genes: regulation of developmental pigmentation (9)
Aspect: biological process
Evidence codes: IMP mutant phenotype

Genes annotated directly (1):
- nnt (nicotinamide nucleotide transhydrogenase): acts upstream of or within, IMP PMID:34233163

Further genes annotated to more specific terms (9):
- csf1ra (colony stimulating factor 1 receptor, a)
- gdf6a (growth differentiation factor 6a)
- tfec (transcription factor EC)
- h2az2a (H2A.Z variant histone 2a)
- bmp7b (bone morphogenetic protein 7b)
- scarb1 (scavenger receptor class B, member 1)
- hps5 (HPS5 biogenesis of lysosomal organelles complex 2 subunit 2)
- ltk (leukocyte receptor tyrosine kinase)
- ednrba (endothelin receptor type Ba)
